GO term: proline dipeptidase activity
Species: Arabidopsis thaliana
Database: Gene Ontology annotations
Description: Catalysis of the reaction: H2O + a dipeptide with proline at the C-terminal = L-proline + a standard alpha amino acid.
Identifier: GO:0102009
Parent terms: is a dipeptidase activity
Aspect: molecular function
Evidence codes: IEA electronic annotation

Genes annotated directly (1):
- AT4G29490 (Metallopeptidase M24 family protein): enables, IEA
